# overhydrated hereditary stomatocytosis

Organism: Xenopus laevis
Source: Alliance of Genome Resources disease annotations
Evidence codes: IEA electronic annotation

A macrocytic anemia characterized by macrocytic hemolytic anemia and monovalent cation leak from red blood cells that has material basis in heterozygous mutation in the RHAG gene on chromosome 6p12.3.

Associated genes (3):
- rhag.L (Rh associated glycoprotein L homeolog): implicated via orthology, IEA based on RHAG (Hsa)
- rhag.S (Rh associated glycoprotein S homeolog): implicated via orthology, IEA based on RHAG (Hsa)
- rhagl.L (Rh associated glycoprotein like L homeolog): implicated via orthology, IEA based on RHAG (Hsa)

Identifier: DOID:0111562
Synonyms: OHS; OHST; potassium-sodium disorder of erythrocyte; Stomatocytosis I
Parent terms: is a autosomal dominant disease; is a macrocytic anemia; is a congenital hemolytic anemia; is a inherited metabolic disorder; is a Acid-Base Imbalance
